CAPZA2
Homo sapiens, Enrichr library BioPlex 2017

Set type: proteins that physically interact with the named protein or belong to its complex
Resource: http://bioplex.hms.harvard.edu/

Genes (45):
- DCTN6 (dynactin subunit 6)
- CNOT12 (CCR4-NOT transcription complex subunit 12)
- PLEKHO2 (pleckstrin homology domain containing O2)
- CNOT10 (CCR4-NOT transcription complex subunit 10)
- CAPZB (capping actin protein of muscle Z-line subunit beta)
- CNOT8 (CCR4-NOT transcription complex subunit 8)
- ACTR1A (actin related protein 1A)
- CNOT2 (CCR4-NOT transcription complex subunit 2)
- WASHC4 (WASH complex subunit 4)
- WASHC2A (WASH complex subunit 2A)
- SH3BP1 (SH3 domain binding protein 1)
- DCTN1 (dynactin subunit 1)
- CNOT11 (CCR4-NOT transcription complex subunit 11)
- DCTN4 (dynactin subunit 4)
- CARMIL1 (capping protein regulator and myosin 1 linker 1)
- ACTR1B (actin related protein 1B)
- RCSD1 (RCSD domain containing 1)
- CNOT9 (CCR4-NOT transcription complex subunit 9)
- CAPZA1 (capping actin protein of muscle Z-line subunit alpha 1)
- ARAP1 (ArfGAP with RhoGAP domain, ankyrin repeat and PH domain 1)
- SH3KBP1 (SH3 domain containing kinase binding protein 1)
- KIAA1671 (KIAA1671)
- WASH6P (WASP family homolog 6, pseudogene)
- WASHC5 (WASH complex subunit 5)
- CNOT3 (CCR4-NOT transcription complex subunit 3)
- FHL2 (four and a half LIM domains 2)
- CNOT1 (CCR4-NOT transcription complex subunit 1)
- CNOT6L (CCR4-NOT transcription complex subunit 6 like)
- CNOT6 (CCR4-NOT transcription complex subunit 6)
- WASHC2C (WASH complex subunit 2C)
- WASH3P (WASP family homolog 3, pseudogene)
- CCS (copper chaperone for superoxide dismutase)
- SVIL (supervillin)
- PPP1R9A (protein phosphatase 1 regulatory subunit 9A)
- CD2AP (CD2 associated protein)
- DCTN3 (dynactin subunit 3)
- PLEKHO1 (pleckstrin homology domain containing O1)
- DCTN5 (dynactin subunit 5)
- CRACD (capping protein inhibiting regulator of actin dynamics)
- MTCL1 (microtubule crosslinking factor 1)
- CNOT7 (CCR4-NOT transcription complex subunit 7)
- WASHC3 (WASH complex subunit 3)
- ACTR10 (actin related protein 10)
- CARMIL2 (capping protein regulator and myosin 1 linker 2)
- DCTN2 (dynactin subunit 2)
